Amyotrophic Lateral Sclerosis
Homo sapiens, DisGeNET, all sources

UMLS: C0002736
Class: Disease or Syndrome

Score 0.3 or more (59):
SOD1 C9orf72 FUS PON1 ATXN2 TAF15 SQSTM1 MATR3 OPTN UNC13A TARDBP TBK1 NEK1 CHMP2B DAO CFAP410 ANG DCTN1 EPHA4 HNRNPA1 NEFH PFN1 PRPH VCP VAPB
SIGMAR1 SETX UBQLN2 TREM2 CHCHD10 HNRNPA2B1 PPARGC1A DPP6 CCNF ANXA11 ERBB4 GLE1 GLT8D1 FIG4 SCFD1 EWSR1 GFAP MOBP PON2 PON3 SLC1A2 TP53 ARHGEF28 PTGS2 SOD2
GSR CD40LG GSTP1 PLA2G4A SLC6A1 TNFRSF21 DBR1 CAMK1G ADARB1

Score 0.1 to 0.3 (91):
CASP3, AQP4, C3, C5AR1, NEFM, BCL2L1, MSTN, KCNJ10, KIF1B, ZNF106, CASP9, IGF1R, IGF2R, MAPT, PSMC4, PTPRZ1, RARA, ALS2, EPG5, CASP12, TUBA4A, KIFAP3, KIF5A, TRPM7, ATXN3,
PSEN1, SARM1, SPG11, TNIP1, SUSD2, MOB3B, ACTB, APOE, APP, AR, BCL2, BDNF, CNTF, CSF2, CST3, GABPA, GDNF, GRIA2, GRN, GTF2H1, HFE, IGF1, IGFALS, LAMA3, LAMC2,
STMN1, NEFL, NFE2L2, NUP98, PTBP1, SCN8A, ST3GAL3, SMN1, SMN2, SNCA, SNRPN, TIAM1, TNF, VEGFA, SNURF, ARHGEF2, NRXN1, PIGL, NPEPPS, GTPBP1, KIAA0040, KIAA0513, WASHC5, KHDRBS1, ICE1,
GRIP1, SRRM2, NUP62, SUN2, STK36, RBMS3, DCTN4, DCDC2, APTX, PNO1, MAK16, ARAP2, CPNE4, CENPV, SUN3, NME9

Score below 0.1, mostly text-mined (963):
ADA, GRM2, IL6, CCL2, SIRT1, CDK5, P2RX7, MAPK1, TIA1, PARP1, CHGB, CHI3L1, CHIT1, GRM5, HTT, IL1B, P4HB, TNFRSF1B, RIPK1, GPNMB, MIR206, APEX1, CYBB, DECR1, EPO,
GRM1, LY6E, ABCB1, VGF, ZNF512B, PINK1, MCIDAS, MIR338, CASP1, MAPK14, CSF3, CUX1, FGF2, GRIA1, HCLS1, HGF, NRG1, HSPB1, IL2RB, LMNB1, MMP9, NGF, RAN, SFPQ, TCF3,
XBP1, KHSRP, ADIPOQ, ATG5, TANK, DNM1L, PSIP1, TUSC2, SMUG1, RNF19A, SS18L1, SIGLEC7, NLRP3, RBM45, AIF1, ASIP, ASPA, CAT, CHGA, CNR2, CX3CR1, EDN1, EPHB2, ERN1, FMR1,
HRES1, HSF1, HSPA4, LCN2, LGALS3, MST1, NAIP, PPARG, RNASE4, RREB1, RRM2, TGM2, THY1, TLR4, TTR, UBE2V1, VDAC1, CDK5R1, MSC, KEAP1, RBM8A, CCS, SEMA3A, TPPP, ATF6,
ZNF629, A1CF, CHCHD2, TMED9, OXR1, ELP3, ZNF253, ZNF436, ROPN1L, NIPA1, ZNF569, ASPM, ZNF763, PEDS1, PEDS1-UBE2V1, HNRNPA1P10, ATXN2-AS, ADAR, ADCYAP1, AGER, ALAD, ANPEP, CRK, CRP, CS,
CTNNB1, CYP27A1, DES, EGFR, FXN, MTOR, GAPDH, PDIA3, HIF1A, HNRNPC, HNRNPH1, HNRNPH2, PRMT1, IFNG, IL4, CXCL8, TNPO1, LGALS1, MSMB, MT-CO2, NOS1, NOS2, NTF3, P2RX4, PIN1,
PTPA, MAP2K5, PRNP, RAG2, RNASE1, RNASEL, RRM1, S100A6, S100B, SLC1A1, SOX2, STAT3, TFAM, TGFB1, SUMO1, VRK1, AIMP2, ELP1, VAPA, GRAP2, GAL3ST1, HNRNPDL, CLEC10A, SLC35A1, AHSA1,
POLDIP2, HSPB8, FOXP3, FIS1, VPS54, TMEM106B, CASZ1, RTN4, SUGP1, C19orf12, TMPRSS13, LMLN, LRRK2, MIR155, CST12P, ABL1, AKT1, ALB, ALPP, ALS3, XIAP, APRT, ATHS, ATM, TSPO,
CAST, CAV1, CHI3L2, CLU, CP, CREBBP, CRMP1, CTBS, CTF1, CCN2, DNMT1, EGF, EIF4G2, EPHA1, EPHA3, FCGR3A, FCGR3B, FMO1, FN1, GAP43, GARS1, GH1, GLS, GPX3, HDAC1,
HMGB1, HMOX1, DNAJB2, IGF2, IL10, KDR, LEP, LIG4, LRP4, MAOB, MAP2, MET, MFAP1, KITLG, MTHFR, NFKB1, NOTCH1, NPY, PRKN, PDC, PPIA, PRKCA, PRKCB, MAPK8, PSMD2,
PTGER2, PVALB, RAB5A, MOK, RANBP2, RASGRF1, RELA, RRAD, ATXN1, SGCG, SLPI, SNAP25, SOS1, SOX9, SPAST, STAT5A, SYT1, TEAD1, TLR2, TNFRSF1A, HSP90B2P, TRPM2, TTN, TXN, UCHL1,
UCP2, UTRN, VDR, VIM, VSNL1, WNT5A, XBP1P1, SLC30A3, TFEB, TFPI2, CST7, DENR, BECN1, RAB11A, NRP1, ARHGEF7, ABCG2, PCYT1B, CTR9, HDAC9, SNPH, HDAC4, AKT3, HDAC6, CHAF1A,
ALYREF, TSHZ1, SPAG11B, CFDP1, NOP56, ATG7, CCL27, RIPK3, STMN2, DDX20, FNDC3A, SIRT2, ATP13A2, SIRT3, DAPK2, RAB3GAP2, ATRNL1, PHGDH, PDLIM3, HPGDS, DBNL, PADI1, UBQLN1, KCNIP3, PIK3R4,
GEMIN4, SLC25A37, NAT10, FGGY, RHOT1, MFN1, CCDC88A, TDP1, SLC17A6, GJD2, LSM2, SRR, SIL1, GORASP1, PDIA2, MTHFSD, WNK1, DERL1, ASRGL1, PRRT2, SLC52A3, FBXO32, SLCO6A1, NEAT1, GSTK1,
MALAT1, MIR146A, SPAG11A, CCR2, MIR1825, LINC01672, ERVK-2, ERVK-12, ERVK-22, ERVK-11, MTCO2P12, A1BG, SERPINA3, AOC1, ACAT2, ACHE, ACP3, ACTA1, ACTN3, ACY1, ADARB2, ADCYAP1R1, ADH5, JAG1, AHR,
AK4, ALOX5, ALOX15, AMPH, ANGPT1, APCS, APOA1, APOB, FAS, ARG1, ATP5F1A, ATP7A, BAG1, BAX, BBS2, CCND1, BMP4, BNIP1, BNIP3L, BRCA1, CACNA1A, CACNA1S, CALB1, CALB2, CALR,
CAMK4, CAPG, CAPN1, CAPN2, CASR, CBR1, CBS, CD14, CD34, CD36, CD40, CD59, CD68, CDK2, CDK9, CDKN2A, CDKN2D, CEBPD, CTSC, CEACAM4, CHRNG, TBCB, ABCC2, CNR1, CNTFR,
COL4A2, COL11A2, COL19A1, CORD1, MAP3K8, COX8A, CREB1, CRYM, CSNK1D, CSNK1E, CTSD, CTSL, CYP1A1, CYP1A2, CYP2D6, CYP19A1, ACE, DCX, DDIT3, DDX3X, DHFR, DLD, DMD, DYNC1H1, DNMT3A,
DPYD, DPYSL2, EFNA5, EFNB1, CELSR3, EGR1, ELAVL1, ELAVL4, ENG, EPHB1, EREG, ESR1, ESR2, ETS2, EZH2, F9, PTK2B, FGF1, FGF13, FKBP4, FKBP5, FMO3, AFF2, FPR2, FTH1,
FTL, FZD2, GBA1, GBA1LP, GC, GCG, GEM, GFRA1, GHR, GJA1, GJB1, GCLM, GLUL, CXCR3, GPX7, GRIA3, GRIA4, GRIK1, GRIN2A, GRM3, CXCL1, GSK3B, HADHA, HDAC2, HEXA,
HK1, HLA-B, MNX1, HLA-DRB1, HLA-DRB5, HLA-F, HMOX2, HNMT, HNRNPK, HP, HPGD, AGFG1, HES1, HSPA8, HSPB2, DNAJB1, HTC2, ID2, IFNGR1, IFRD1, IGFBP5, IGFBP7, IL1A, IL2, IL2RA,
IL13, IL15, IL17A, IL18, CXCL10, INPP5B, IRF1, IRF3, ISG20, ITGB2, ITPR1, ITPR2, ITPR3, JAG2, JAK3, KCNJ8, KCNJ11, KCNK2, KIF5B, KIR3DL1, LAMC1, LGALS2, LGALS4, LIF, FADS3,
LTBR, LUM, SH2D1A, MARCKS, MAP1B, MB, MBP, MC4R, DNAJB9, MDH1, MECP2, MEF2A, MEF2C, MAP3K5, MICE, MIF, MIP, MMP7, MMP14, MPZ, MRC1, MTR, MT1A, MT1B, MT-ATP6,
NUDT1, MT-ND5, MUSK, MYBPH, MYC, MYH6, MYH9, MYO6, MYOD1, NAP1L1, CEACAM6, NCAM1, NEDD8, NEUROG1, NFIL3, NGFR, NONO, SLC11A2, NRF1, NRGN, NTF4, NTRK1, NTRK2, NTRK3, OPA1,
OSBP, P2RX1, P2RX3, P2RX5, P2RY1, P2RY2, PAH, REG3A, PAWR, PCBP1, PCSK2, SERPINF1, PFN2, PGK1, PHB1, SERPINA1, PLCD1, PLEC, PLP1, PLXNA2, POMC, POU5F1, PPID, PKN1, MAPK3,
MAPK9, EIF2AK2, PSAP, PSMA7, PTAFR, PTEN, PTGER3, PTPRN, PURA, RAB1A, RANGAP1, RBP4, REG1A, UPF1, REST, RET, TRIM27, ROS1, RPS17, RPS25, RPS27A, SORT1, S100A4, S100A8, S100A9,
SCD, SCNN1A, CCL4, CCL18, CX3CL1, SEL1L, SGK1, SHBG, SHH, SI, SLC1A3, SLC8A3, SLC12A2, SLC12A4, SUMO3, SUMO2, SOAT1, SOD3, SOX5, SOX10, SPP1, SREBF1, SST, SULT1E1, STXBP1,
SUPT4H1, ABCC8, SYP, TAC1, TACR1, MAP3K7, TAT, TGFB2, TIMP1, TIMP2, TIMP3, CLDN5, TP73, TPO, NR2C2, TRN-GTT2-1, DNAJC7, UBC, UBE2H, UCP1, UCP3, SCGB1A1, UGCG, XDH, XPO1,
XRCC1, XRCC5, YWHAZ, RNF112, TUBA1A, CXCR4, SCG2, PABPN1, CDC7, GEMIN2, MAP4K3, PPM1D, FCN3, BLZF1, LGR5, DYNLL1, TNKS, DGAT1, TNFSF14, TNFRSF10B, IL18R1, PROM1, ASAP2, ALDH1A2, NR1I2,
SYNJ1, SYNJ2, CACNA1H, BCL10, RAB29, MGAM, HSPB3, SELENBP1, UNC119, INA, P2RX6, SLC33A1, XPR1, KLF4, ZNHIT3, CD163, LONP1, KL, CHST2, GSTO1, MAP4K4, EIF2AK3, HOMER1, PICK1, ROCK2,
ADAMTS4, ADAMTS3, GDF15, BAG3, PTGES, CCL4L2, CREB5, GDA, LZTS3, MFN2, FGFBP1, SH2B3, ABCC9, PPIF, NAMPT, EBI3, OLIG2, GDF11, CALCOCO2, GLYAT, RAMP3, STUB1, LANCL1, TUBA1B, RACK1,
OLFM1, UNC13B, CARM1, ERLIN1, TSBP1, OGA, RBBP9, NES, ARPP21, MRPS30, JTB, PNPLA6, PAPOLA, YWHAQ, LILRA2, PARK7, PDAP1, MGLL, AAK1, ATG14, P2RX2, MYH15, WDTC1, NUP205, ATG4B,
MLC1, PLCB1, CAMTA1, MGRN1, BICD2, SIRT5, CABIN1, PADI4, RIGI, PDSS1, CD2AP, PPP1R15A, SLC7A11, PPIL2, TFIP11, PANX1, L3MBTL1, OSBPL3, GLCE, NOC2L, SPAG8, ANKRD2, FGF21, AATF, BSCL2,
PABPC1, CYFIP2, NOX1, ANKRD1, CACYBP, AGO2, HCAR1, TUBGCP4, COQ2, EIF3K, HTRA2, REM1, FLVCR1, UBN1, NOP53, SLC40A1, KCNIP1, ASAP1, ASCC1, ATL1, NMD3, APH1A, IGF2-AS, SIRT6, IL23A,
DCUN1D1, XRN1, WIPI1, MTPAP, RMDN3, WDR41, SAGE1, SLC30A6, NGLY1, ZKSCAN7, PRMT8, LXN, FAM20C, NUP107, MCOLN1, ERGIC1, JPH3, NDRG2, SLC12A5, NLN, KCNT1, MAGEE1, FHIP2A, HAMP, NGB,
COP1, P2RY12, BCL11B, ACD, CUEDC2, MMP28, GEMIN6, HDAC11, GGNBP2, DHDDS, ATAT1, IFT74, RUBCNL, SRCIN1, ARHGAP24, POLDIP3, BTBD10, TTBK1, ATAD1, WNT3A, MCU, MTDH, DNER, EGLN3, AZIN2,
CARD16, NT5C3B, GRIN3B, THEM4, ZFYVE27, TPH2, JDP2, PPARGC1B, TRIM69, SMCR8, SYT9, TTBK2, TICAM1, CLEC4C, FLCN, MED19, HNRNPA3, SPDYA, ALS2CL, HCA1, MIF-AS1, TAAR6, GADL1, TGM6, ERCC6L2,
KMT5A, CCL4L1, MIRLET7B, MIR126, MIR139, MIR142, MIR143, MIR15A, MIR183, MIR193A, MIR23A, MIR29B1, MIR29B2, MIR93, MIR17HG, MIR326, MIR375, MIR378A, MIR494, MIR193B, MIR524, ZNF704, POU5F1P3, LOC643387, POU5F1P4,
MIR582, MIR638, POTEF, MIR1246, MIR4299, OCLN, P2RX5-TAX1BP3, MIR4649, PINK1-AS, ELDR, TPTEP2-CSNK1E, H3P13, H3P40
